osteoclast fusion
Gallus gallus, Gene Ontology annotations

The plasma membrane fusion process that results in fusion of mononuclear osteoclasts to form a multinuclear osteoclast.

Identifier: GO:0072675
Parent terms: is a syncytium formation by cell-cell fusion; part of multinuclear osteoclast differentiation
Aspect: biological process
Evidence codes: IEA electronic annotation

Genes annotated directly (3):
- CD81 (CD81 molecule): involved in, IEA
- DCSTAMP (dendrocyte expressed seven transmembrane protein): involved in, IEA
- SH3PXD2A (SH3 and PX domains 2A): involved in, IEA
